positive regulation of CD4-positive, alpha-beta T cell proliferation
Bos taurus, Gene Ontology annotations

Any process that activates or increases the frequency, rate or extent of CD4-positive, alpha-beta T cell proliferation.

Identifier: GO:2000563
Parent terms: is a positive regulation of alpha-beta T cell proliferation; is a positive regulation of CD4-positive, alpha-beta T cell activation; is a regulation of CD4-positive, alpha-beta T cell proliferation
Regulates: positively regulates CD4-positive, alpha-beta T cell proliferation
Aspect: biological process
Evidence codes: ISS sequence or structural similarity

Genes annotated directly (1):
- CD81 (CD81 molecule): involved in, ISS
